Organism: Homo sapiens
Source: Enrichr library Virus-Host PPI P-HIPSTer 2020
Set type: human proteins that interact, or are predicted to interact, with a virus or viral protein
Resource: http://phipster.org/

Genes (12):
ATM, GRB2, RB1, RBL1, RBL2, SRC, STAT1, SUMO2, YWHAE, YWHAG, YWHAH, YWHAZ

Set: Influenza A virus (A/Korea/426/1968(H2N2)) PA-X protein (gene: PA-X)
